regulation of epithelial to mesenchymal transition (GO:0010717)
Mus musculus, miEAA, GO Annotations indirect mature

microRNAs (25):
mmu-miR-1195, mmu-miR-1199-5p, mmu-miR-122-5p, mmu-miR-149-5p, mmu-miR-15a-5p, mmu-miR-205-5p, mmu-miR-21a-5p, mmu-miR-22-5p, mmu-miR-223-3p, mmu-miR-298-5p, mmu-miR-3065-5p, mmu-miR-3089-5p, mmu-miR-30e-5p, mmu-miR-324-3p, mmu-miR-329-3p, mmu-miR-335-3p, mmu-miR-362-3p, mmu-miR-377-3p, mmu-miR-466f-3p, mmu-miR-466i-3p, mmu-miR-5135, mmu-miR-677-5p, mmu-miR-709, mmu-miR-877-3p, mmu-miR-9-5p
